GO term: sphingomyelin phosphodiesterase D activity
Species: Macaca mulatta
Database: Gene Ontology annotations
Description: Catalysis of the reaction: H2O + sphingomyelin = ceramide 1-phosphate + choline + H+.
Identifier: GO:0050290
Parent terms: is a sphingomyelin phosphodiesterase activity
Aspect: molecular function
Evidence codes: IBA biological aspect of ancestor; IEA electronic annotation

Genes annotated directly (1):
- SMPD4 (sphingomyelin phosphodiesterase 4): enables, IEA; IBA
